Organism: Homo sapiens
Source: Probes & Drugs

Targets (5):
- BIRC3 (baculoviral IAP repeat containing 3): biochemical pActivity 6.85
- XIAP (X-linked inhibitor of apoptosis): biochemical pActivity 6.92
- BCR (BCR activator of RhoGEF and GTPase): cellular pActivity 6.44
- BIRC2 (baculoviral IAP repeat containing 2): biochemical pActivity 7.07; cellular pActivity 6.92
- ABL1 (ABL proto-oncogene 1, non-receptor tyrosine kinase): biochemical pActivity 6.44

Compound: SNIPER(ABL)-62
